Organism: Homo sapiens
Source: RegNetwork

Targets (3):
CDC25C CDK1 EEF1G

Regulator: LZTS1 (leucine zipper tumor suppressor 1)
